hsa-miR-518f-3p
Homo sapiens, ENCORI (starBase), predicted sites supported by Argonaute CLIP-seq

Targets (340):
AC012254.2, AC068831.6, ACTN4, ACTR2, ACVR1B, ACVR2A, ACVR2B, ADAM19, ADAMTS1, ADAT2, AHR, AHRR, AKAP11, AL049629.2, AL365205.1, ALDH1A3, ANK3, AP000944.5, AP1G1, APEX2, APOD, APP, ARHGAP21, ARHGAP23, ARHGAP5,
ARPC2, ARRDC3, ATG16L1, ATP2B2, ATP6V1E1, ATPAF1, ATXN7L1, ATXN7L3, BACE2, BBX, BCL11A, BCL7A, BCL9L, BIRC5, BLCAP, BRI3BP, BTBD3, C1orf198, C5orf15, CALY, CAMSAP2, CAV1, CAVIN2, CBFB, CBS,
CBX5, CCND1, CCND2, CCNL2, CCNQ, CD59, CDC42EP2, CDCP1, CDH13, CDH2, CDK2AP1, CDKN2B, CHD1, CHMP4B, CHSY1, CIPC, CLCN5, CLDND1, CLIC4, COL5A1, CPEB4, CPSF6, CREB3L2, CSNK1E, CSRP1,
CTDSP2, CTPS1, CUX1, CYFIP1, DAG1, DCUN1D1, DDX6, DICER1, DPP6, E2F3, EDN1, EGR1, EGR3, EIF1, EIF4EBP2, EIF4H, ERLEC1, ESRRA, ETNK1, EXOSC3, FAM43A, FEZ1, FKBP5, FLCN, FOXC1,
FOXK1, FRAT2, FRMD4A, FRMD6, FRS2, FSTL4, GID4, GIGYF1, GLCCI1, GM2A, GNAI2, GNG12, GOLPH3L, GORASP1, GOSR1, H2AZ2, HADH, HDHD2, HENMT1, HERPUD1, HIC2, HIPK1, HK1, HMGB1, HOXA3,
HOXA9, HOXC8, HS6ST2, HSDL1, HSPA12A, HSPG2, ICMT, IFITM2, IFITM3, INSR, IRAK2, JPT1, JUN, KANK2, KIF11, KLF3, KLHDC10, KPNA1, LAPTM4B, LAPTM5, LATS2, LCP1, LDLR, LRP3, LRP6,
LTAP1, LTBP2, MAFG, MAP1B, MAP7D2, MAPK1, MAPK1IP1L, MARCKS, MAST3, MBP, MCAM, MED14, MEF2C, MEF2D, METTL2A, MIDEAS, MKI67, MLLT10, MPZL1, MTDH, MTPN, MYADM, NACC2, NAP1L1, NAT10,
NAV2, NCAPD3, NCEH1, NDRG3, NIBAN2, NID1, NKX2-2, NR1D2, NRGN, NRP2, NSD1, NUP43, OGT, PACS1, PALM2AKAP2, PANK1, PARD6B, PBRM1, PDCD6-AHRR, PDPK1, PGM2L1, PHACTR2, PHC3, PIGQ, PIM3,
PIP4K2A, PLXNA2, POLE3, POLR2M, POSTN, PPFIA1, PPP2R5C, PRC1, PSAP, PSME3, PTPRG, PTPRU, PURA, QDPR, QKI, QSER1, RAB11FIP1, RAB8B, RAC1, RANBP9, RBBP8, RBM8A, RCC2, RCOR1, REPIN1,
RHOA, RICTOR, RPS6KA2, RPS6KA3, RRN3, RTF2, RUNX2, SATB2, SEC16A, SEMA4D, SEPHS1, SEPTIN11, SETX, SH3PXD2B, SIAH2, SIRPA, SLC22A23, SLC39A9, SMCO4, SMIM30, SOCS4, SPPL2A, SPRYD3, SPRYD7, SREK1IP1,
SRP54, SRPRA, SRRM3, SRSF11, SSH1, SSH2, ST3GAL2, STARD7, STK4, STUB1, STX17, SUMO3, SUN1, SYNGR2, SYNJ1, SYNPO2L, SYT11, TAB3, TACC1, TBC1D10B, TBC1D20, TBC1D2B, TBL1X, TCF3, TEAD1,
TENM3, TENT5A, TENT5C, TGFBR3, TGOLN2, TICRR, TIRAP, TMBIM6, TMEM123, TMPPE, TNKS, TNRC6B, TNS1, TOLLIP, TOMM6, TOR1B, TP53, TP53INP1, TPM4, TRIB1, TRIM44, TSN, TSPO, UBE2G1, UBE2I,
UBE3C, UBL5, UCHL1, UPF1, UTP15, VAPB, VGLL4, VPS13C, WASF2, WASF3, WDR1, WIPI2, WIZ, WNK1, WTAP, YAP1, YLPM1, YME1L1, YTHDF1, YWHAG, ZBTB41, ZBTB7A, ZDHHC21, ZER1, ZFAND6,
ZFP36L1, ZFPM1, ZFX, ZHX1, ZMIZ1, ZNF106, ZNF25, ZNF264, ZNF282, ZNF317, ZNF430, ZNF445, ZNF460, ZNF711, ZNF91
